Phenotype: resistance to chemicals: absent (Congo Red)
Species: Saccharomyces cerevisiae S288C
Database: Saccharomyces Genome Database phenotype annotations
Parent terms: is a resistance to chemicals: absent

Genes whose perturbation gives this phenotype (5):
- CIN8 (kinesin motor protein CIN8): null, classical genetics PMID:16362369
- ASC1 (40S ribosomal protein RACK1 ASC1): null, classical genetics PMID:16362369
- SLT2 (mitogen-activated serine/threonine-protein kinase SLT2): null, classical genetics PMID:16362369; null, classical genetics, inactivation of the CWI pathway is lethal in the presence of high concentrations of Congo red, unles PMID:36862555
- BCK1 (mitogen-activated protein kinase kinase kinase BCK1): null, classical genetics, inactivation of the CWI pathway is lethal in the presence of high concentrations of Congo red, unles PMID:36862555
- SMI1 (Smi1p): null, classical genetics PMID:16362369
